Organism: Drosophila melanogaster
Source: FlyEnrichr library KEGG 2019
Set type: genes taking part in a curated pathway

Genes (65):
- dco (discs overgrown)
- Usp7 (Ubiquitin-specific protease 7)
- Art2 (Arginine methyltransferase 2)
- Akt (Akt kinase)
- foxo (forkhead box, sub-group O)
- Art6 (Arginine methyltransferase 6)
- Gadd45 (Growth arrest and DNA damage-inducible 45)
- CycB3 (Cyclin B3)
- rl (rolled)
- Ilp1 (Insulin-like peptide 1)
- Art9 (Arginine methyltransferase 9)
- p38a (p38a MAP kinase)
- Atg8b (Autophagy-related 8b)
- Art1 (Arginine methyltransferase 1)
- InR (Insulin-like receptor)
- G6P (Glucose-6-Phosphatase)
- tefu (telomere fusion)
- Sod2 (Superoxide dismutase 2 (Mn))
- Ras85D (Ras oncogene at 85D)
- Ilp6 (Insulin-like peptide 6)
- CycB (Cyclin B)
- slp2 (sloppy paired 2)
- CG10924
- p38b (p38b MAP kinase)
- chico (chico)
- babo (baboon)
- BNIP3 (BNIP3)
- CatB (Catalase B)
- Cat (Catalase)
- Skp2 (S-phase kinase-associated protein 2)
- Smox (Smad on X)
- Pten (Phosphatase and tensin homolog)
- IKKbeta (I-kappaB kinase beta)
- Sirt1 (Sirtuin 1)
- CG11658 (uncharacterized protein)
- SAK (Sak kinase)
- Lkb1 (Lkb1 kinase)
- CycD (Cyclin D)
- Egfr (Epidermal growth factor receptor)
- Ilp5 (Insulin-like peptide 5)
- nej (nejire)
- p38c (p38c MAP kinase)
- Ilp2 (Insulin-like peptide 2)
- bsk (basket)
- Raf (Raf oncogene)
- SNF4Agamma (SNF4/AMP-activated protein kinase gamma subunit)
- Ilp3 (Insulin-like peptide 3)
- polo (polo)
- Pi3K92E (Phosphatidylinositol 3-kinase 92E)
- Atg12 (Autophagy-related 12)
- Cdk2 (Cyclin-dependent kinase 2)
- Atg8a (Autophagy-related 8a)
- Med (Medea)
- nmo (nemo)
- Sos (Son of sevenless)
- Pi3K21B (Pi3K21B)
- fd19B (forkhead domain 19B)
- drk (downstream of receptor kinase)
- Pdk1 (Phosphoinositide-dependent kinase 1)
- homer (homer)
- Ilp4 (Insulin-like peptide 4)
- AMPKalpha (AMP-activated protein kinase alpha subunit)
- alc (alicorn)
- Pepck
- Dsor1 (Downstream of raf1)

Gene set: FoxO signaling pathway
